Relations of Homo sapiens ABHD2 in curated interaction databases, through Pathway Commons

ABHD2 interacts with ATF2 (BIND) [PMID 15546613]; CREB1 (BIND) [PMID 15688015]; E2F1 (BIND) [PMID 11799066, 11799067]; E2F4 (BIND) [PMID 11799066, 11799067, 15525513, 15782160]; HNRNPL (BioGRID) [PMID 28611215]; JUN (BIND) [PMID 15546613, 15688015]; JUND (BIND) [PMID 15688015]; LAMP5 (BioGRID) [PMID 33961781]; POLR2A (BIND) [PMID 15899964]; RBL2 (BIND) [PMID 15525513]; TAF1 (BIND) [PMID 15899964, 15988478]; VIRMA (BioGRID) [PMID 29507755].